prostate gland stromal morphogenesis
Rattus norvegicus, Gene Ontology annotations

The process in which the prostate gland stroma is generated and organized. The prostate gland stroma is made up of the mesenchymal or fibroblast cells of the prostate gland.

Identifier: GO:0060741
Parent terms: is a developmental process involved in reproduction; is a anatomical structure morphogenesis; part of prostate gland morphogenesis; part of connective tissue development
Aspect: biological process
Evidence codes: ISO sequence orthology

Genes annotated directly (4):
- Crip1 (cysteine rich protein 1): involved in, ISO
- Foxa1 (forkhead box A1): acts upstream of or within, ISO
- Id4 (inhibitor of DNA binding 4): acts upstream of or within, ISO
- Igf1 (insulin-like growth factor 1): acts upstream of or within, ISO
